Organism: Caenorhabditis elegans
Source: WormEnrichr library GO Biological Process AutoRIF Predicted zscore
Set type: genes predicted for the term from their co-expression with genes already linked to it

Genes (200):
xbx-5, F22B7.1, tom-1, gfrl-1, slo-1, egl-10, shk-1, rgs-6, nrx-1, lin-59, gbb-1, pmk-3, pde-4, olrn-1, F28C1.3, inx-1, tax-6, gst-15, gpcp-1, kin-1, hda-4, unc-53, K05F1.6, F21D12.3, egl-19,
lpr-2, K09F5.6, F28E10.1, sek-1, bam-2, toe-4, clip-1, unc-73, plc-1, kin-29, unc-2, syd-1, ptp-3, atgp-1, egl-2, C46H11.10, C29H12.6, lev-10, ilcr-1, unc-7, Y97E10AR.1, qui-1, R05G6.10, M02E1.1, K09E9.4,
unc-103, cpna-5, ckr-2, max-1, lin-14, nfki-1, fmil-1, nep-11, pes-4, ccch-1, sem-4, jip-1, shl-1, F26F12.3, unc-10, mgl-2, cdka-1, vhp-1, marc-5, R06C1.6, hif-1, F37A8.5, H10E21.5, ptp-1, F07H5.4,
nhr-45, syx-2, F10E7.9, aex-3, fbxl-1, miz-1, cdk-14, daf-5, trk-1, srr-4, arrd-6, gar-2, sma-9, unc-18, glb-24, jph-1, ckk-1, glb-25, lin-2, seb-3, nhl-3, nep-21, dgk-1, unc-79, ZC190.4,
mef-2, exc-5, K02A6.3, camt-1, atln-2, dlk-1, dep-1, dyn-1, ZC443.3, exc-7, unc-43, zfh-2, pdfr-1, nhr-120, T07F12.4, ist-1, C26D10.6, Y9C2UA.1, abts-3, fbxa-24, nlg-1, pef-1, coel-1, T28D6.4, sipa-1,
dmsr-1, mpz-1, DH11.5, dop-5, pitp-1, frm-3, F47B8.2, shn-1, glc-3, rpy-1, unc-14, mfsd-6, ptl-1, Y54G2A.26, unc-16, ndrr-2, exp-2, bug-1, mgl-3, spv-1, unc-1, unc-9, che-12, F33G12.6, sup-37,
aat-5, nhr-88, nhr-40, F46G10.2, pde-3, Y43F8C.3, rbf-1, tpa-1, pde-1, R13H4.5, kcnl-1, nlp-8, jnk-1, madd-2, lec-3, lgc-39, nca-2, egl-44, dgk-5, F32B5.7, egl-8, ncx-4, F53C3.5, twk-7, unc-108,
hlh-30, dmsr-8, nssp-70, klp-4, unc-36, ida-1, unc-49, mdl-1, tps-1, aakg-4, F32B5.6, nep-26, feh-1, unc-13, M03C11.1, T12A7.2, T13H5.1, gpa-7, cka-2, twk-2, F20D6.8, C14A4.12, M60.4, nhr-1, nlp-14

Set: superoxide metabolic process (GO:0006801)
